TG(20:2n6/16:0/20:5(5Z,8Z,11Z,14Z,17Z))
Homo sapiens, Harmonizome dataset HMDB Metabolites of Enzymes

Link: http://www.hmdb.ca/metabolites/HMDB53299
Set type: metabolite
Association: protein-metabolite associations by manual literature curation
Measurement: association by literature curation

Genes (34):
PNLIPRP2, MOGAT1, PNPLA4, APOA5, LIPG, LIPF, MOGAT3, LPL, PNPLA3, CETP, DGAT1, LIPE, APOA1, P4HB, DGAT2, APOB, MGLL, CPT2, CPT1A, APOC3, APOE, LIPA, CPT1B, APOA4, MTTP,
CEL, MOGAT2, PLB1, PNLIPRP1, CD36, SLC27A1, LIPC, CES1, PNLIP
